Amino sugar and nucleotide sugar metabolism
Drosophila melanogaster, FlyEnrichr library KEGG 2019

Set type: genes taking part in a curated pathway

Genes (47):
- mmy (mummy)
- Csas (CMP-sialic acid synthase)
- Cht4 (Chitinase 4)
- Pgm1 (Phosphoglucose mutase 1)
- Hex-t1 (Hexokinase testis 1)
- Hex-A (Hexokinase A)
- Gmppb (GDP-mannose pyrophosphorylase B)
- Hex-t2 (Hexokinase testis 2)
- Cht2 (Chitinase 2)
- Pgi (Phosphoglucose isomerase)
- Cht7 (Chitinase 7)
- Cht12 (Chitinase 12)
- Pgm2b (Phosphoglucomutase 2b)
- Gmppa (GDP-mannose pyrophosphorylase A)
- Cht11 (Chitinase 11)
- Gfat1 (Glutamine:fructose-6-phosphate aminotransferase 1)
- Chs2 (Chitin synthase 2)
- Gmer (GDP-4-keto-6-deoxy-D-mannose 3,5-epimerase/4-reductase)
- Nagk (N-acetylglucosamine kinase)
- Hexo2 (Hexosaminidase 2)
- CG5946 (uncharacterized protein)
- Galt (Galactose-1-phosphate uridylyltransferase)
- CG7914 (uncharacterized protein)
- CG11257 (uncharacterized protein)
- UGP (UDP-glucose pyrophosphorylase)
- Uxs (UDP-xylose synthase)
- Cht10 (Chitinase 10)
- CG15771 (uncharacterized protein)
- Mpi (Mannose phosphate isomerase)
- Cht5 (Chitinase 5)
- sgl (sugarless)
- Cht6 (Chitinase 6)
- Hex-C (Hexokinase C)
- Gale (UDP-galactose 4'-epimerase)
- Gfat2 (Glutamine:fructose-6-phosphate aminotransferase 2)
- kkv (krotzkopf verkehrt)
- Cht9 (Chitinase 9)
- Pmm2 (Phosphomannomutase type 2)
- Hexo1 (Hexosaminidase 1)
- nst (nesthocker)
- Pgm2a (Phosphoglucomutase 2a)
- Oscillin (oscillin)
- NANS (N-acetylneuraminic acid synthase)
- Cht8 (Chitinase 8)
- Gmd (GDP-mannose 4,6-dehydratase)
- CG17065 (uncharacterized protein)
- Gnpnat (Glucosamine-phosphate N-acetyltransferase)
